Relations of Homo sapiens TRPS1 in curated interaction databases, through Pathway Commons

TRPS1 interacts with ACBD5 (BioGRID) [PMID 34079125]; APEX1 (BioGRID) [PMID 28986522]; AR (IntAct/BioGRID) [PMID 33640491]; ASF1A (BioGRID) [PMID 34079125]; BEND3 (BioGRID) [PMID 33961781]; BMI1 (IntAct) [PMID 34316702]; BRD4 (BioGRID) [PMID 32416067]; C4A (IntAct) [PMID 26153859]; CDC16 (IntAct/BioGRID) [PMID 28514442, 33961781]; CDK18 (IntAct/BioGRID) [PMID 26496610]; CDK2AP1 (IntAct/BioGRID) [PMID 26496610]; CDK2AP2 (BioGRID) [PMID 33283408]; CEP170P1 (IntAct/BioGRID) [PMID 26496610]; CFAP298 (IntAct) [PMID 35914814]; CHD3 (BioGRID) [PMID 33961781]; CHD4 (BioGRID) [PMID 33961781]; CIC (BioGRID) [PMID 29844126]; CTBP1 (IntAct/BioGRID) [PMID 26186194, 28514442, 31041561, 33961781, 35016035, 35271311]; CTBP2 (BioGRID) [PMID 35271311]; CUL3 (BioGRID) [PMID 35563538]; CUL7 (BioGRID) [PMID 31343991]; DBNL (BioGRID) [PMID 35831314]; DDA1 (BioGRID) [PMID 37689310]; DYNLL1 (IntAct/BioGRID) [PMID 12761050, 20360068, 26496610, 33961781, 35271311]; DYNLL2 (BioGRID) [PMID 33961781, 35271311].
TRPS1 interacts with ELK3 (IntAct/BioGRID) [PMID 35140242]; EN1 (IntAct/BioGRID) [PMID 35140242]; ERG (IntAct/BioGRID) [PMID 35140242]; ESR1 (IntAct/BioGRID) [PMID 23403292, 26153859, 31527615]; ETS1 (IntAct/BioGRID) [PMID 35140242]; EYA2 (IntAct/BioGRID) [PMID 27880917]; FEV (IntAct/BioGRID) [PMID 35140242]; FOXA1 (BioGRID) [PMID 27926873]; FOXI1 (IntAct/BioGRID) [PMID 35140242]; FOXJ2 (IntAct/BioGRID) [PMID 25609649]; FOXL1 (IntAct/BioGRID) [PMID 35140242]; FOXQ1 (IntAct/BioGRID) [PMID 35140242]; GATA2 (IntAct/BioGRID) [PMID 35140242]; GATA3 (IntAct/BioGRID) [PMID 26153859, 35140242]; GATAD2A (BioGRID) [PMID 33961781]; GATAD2B (BioGRID) [PMID 33961781]; GRHL1 (IntAct) [PMID 35013237]; GRHL2 (IntAct) [PMID 26153859]; HDAC1 (IntAct/BioGRID) [PMID 26496610, 34709266, 35271311]; HDAC2 (BioGRID) [PMID 30071870, 33961781, 35271311]; HNF1B (IntAct/BioGRID) [PMID 35140242]; HNF4A (BIND/IntAct/BioGRID) [PMID 14988562, 35140242]; HNRNPL (BioGRID) [PMID 28611215]; IL17RA (IntAct/BioGRID) [PMID 28514442]; KDM1A (BioGRID) [PMID 34709266].
TRPS1 interacts with KLF12 (IntAct/BioGRID) [PMID 35140242]; KLF15 (IntAct/BioGRID) [PMID 35140242]; KLF16 (IntAct/BioGRID) [PMID 35140242]; KLF3 (IntAct/BioGRID) [PMID 35140242]; KLF5 (IntAct/BioGRID) [PMID 35140242]; KLF8 (IntAct/BioGRID) [PMID 35140242]; LHX1 (IntAct/BioGRID) [PMID 35140242]; LHX2 (IntAct/BioGRID) [PMID 35140242]; LHX3 (IntAct/BioGRID) [PMID 35140242]; LHX4 (IntAct/BioGRID) [PMID 35140242]; MAD2L1 (BioGRID) [PMID 33961781]; MAPK1 (BioGRID) [PMID 33961781]; MAPK3 (IntAct/BioGRID) [PMID 26496610]; MBD2 (BioGRID) [PMID 33961781]; MBD3 (BioGRID) [PMID 33961781]; MCM6 (IntAct/BioGRID) [PMID 26496610]; MECOM (BioGRID) [PMID 23858473]; MPP1 (BioGRID) [PMID 33961781]; MTA1 (BioGRID) [PMID 33961781]; MTA2 (BioGRID) [PMID 33961781]; MTA3 (BioGRID) [PMID 33961781]; MYB (IntAct/BioGRID) [PMID 35140242]; MYOD1 (IntAct/BioGRID) [PMID 35140242]; NCOA3 (IntAct) [PMID 26153859]; NFATC1 (IntAct/BioGRID) [PMID 25609649].
TRPS1 interacts with NFIA (IntAct/BioGRID) [PMID 35140242]; NFIB (IntAct/BioGRID) [PMID 35140242]; NFIC (IntAct/BioGRID) [PMID 35140242]; NFIX (IntAct/BioGRID) [PMID 35140242]; NHLH1 (IntAct/BioGRID) [PMID 35140242]; NLK (IntAct/BioGRID) [PMID 23602568, 33961781]; NR3C1 (BioGRID) [PMID 31182584]; NRIP1 (IntAct) [PMID 26153859]; P4HA3 (IntAct/BioGRID) [PMID 28514442, 33961781]; PALS2 (BioGRID) [PMID 33961781]; PARN (BioGRID) [PMID 29395067]; PAX2 (IntAct/BioGRID) [PMID 35140242]; PAX6 (IntAct/BioGRID) [PMID 35140242]; PAX7 (IntAct/BioGRID) [PMID 35140242]; PAX8 (IntAct/BioGRID) [PMID 35140242]; PAX9 (IntAct/BioGRID) [PMID 35140242]; PGR (IntAct) [PMID 26153859]; PHF21A (BioGRID) [PMID 34709266]; PHIP (BioGRID) [PMID 31753913]; PLEC (IntAct/BioGRID) [PMID 30021884]; PPARG (IntAct/BioGRID) [PMID 35140242]; PRDM1 (IntAct/BioGRID) [PMID 35140242]; PRNP (BioGRID) [PMID 36543142]; RBBP4 (BioGRID) [PMID 33961781, 35271311]; RCOR1 (BioGRID) [PMID 34709266].
TRPS1 interacts with RICTOR (BioGRID) [PMID 35973513]; RNF113A (BioGRID) [PMID 35819319]; RNF4 (IntAct/BioGRID/HPRD) [PMID 12885770]; SEC16A (IntAct/BioGRID) [PMID 26496610]; SMG7 (BioGRID) [PMID 29395067]; SOX10 (IntAct/BioGRID) [PMID 35140242]; SOX15 (IntAct/BioGRID) [PMID 35140242]; SOX17 (IntAct/BioGRID) [PMID 35140242]; SOX2 (IntAct/BioGRID) [PMID 28794006, 35140242]; SOX5 (IntAct/BioGRID) [PMID 35140242]; SOX6 (IntAct/BioGRID) [PMID 35140242]; SOX7 (IntAct) [PMID 35016035]; SOX9 (IntAct/BioGRID) [PMID 35140242]; SP100 (BioGRID) [PMID 31753913]; SP7 (IntAct/BioGRID) [PMID 35140242]; SRF (IntAct) [PMID 35016035]; SUMO1 (BioGRID) [PMID 17391059]; SUMO2 (IntAct) [PMID 26153859]; TBR1 (IntAct/BioGRID) [PMID 35140242]; TBXT (IntAct/BioGRID) [PMID 35140242]; TEAD1 (IntAct/BioGRID) [PMID 35140242]; TEAD2 (IntAct/BioGRID) [PMID 25609649]; TIPARP (BioGRID) [PMID 35439318]; TLE3 (IntAct/BioGRID) [PMID 26153859, 37689310]; TLX1 (IntAct/BioGRID) [PMID 35140242].
TRPS1 interacts with TLX3 (IntAct/BioGRID) [PMID 35140242]; TP53BP1 (BioGRID) [PMID 22990118]; UBE2I (BioGRID) [PMID 17391059, 23772552]; USP4 (BioGRID) [PMID 30071870]; UXT (IntAct/BioGRID) [PMID 28514442, 33961781]; VIRMA (BioGRID) [PMID 29507755]; VSX1 (IntAct/BioGRID) [PMID 35140242]; ZBTB18 (IntAct) [PMID 35800763]; ZFHX3 (BioGRID) [PMID 33961781]; ZMYM2 (BioGRID) [PMID 32891193].